Compound: mTOR inhibitor-3
Species: Homo sapiens
Database: Probes & Drugs

Targets (4):
- CYP3A4 (cytochrome P450 family 3 subfamily A member 4): biochemical pActivity 6.05
- MLST8 (MTOR associated protein MLST8): cellular pActivity 8.04
- MTOR (mechanistic target of rapamycin kinase): biochemical pActivity 8.82
- RPTOR (regulatory associated protein of MTOR complex 1): cellular pActivity 8.04
